# ameloblast

Organism: Danio rerio
Source: ZFIN single-gene phenotypes, by affected structure or process
Aspect: zebrafish anatomy

A cylindrical epithelial cell in the innermost layer of the enamel organ. Their functions include contribution to the development of the dentinoenamel junction by the deposition of a layer of the matrix, thus producing the foundation for the prisms (the structural units of the dental enamel), and production of the matrix for the enamel prisms and interprismatic substance. (From Jablonski's Dictionary of Dentistry, 1992).

Genes whose perturbation gives this phenotype (1):
- clcn7 (Cl-/H+ antiporter 7): (absent) AB + MO1-clcn7 ZDB-PUB-190315-5; (decreased amount) AB + MO1-clcn7 ZDB-PUB-190315-5

Identifier: ZFA:0009028
Synonyms: ameloblasts
Parent terms: is a anatomical entity; is a cell
